Disease: agammaglobulinemia 9
Species: Xenopus laevis
Database: Alliance of Genome Resources disease annotations
Description: An agammaglobulinemia that is characterized by recurrent bacterial infections associated with agammaglobulinemia and absence of circulating B cells and that has material basis in homozygous or compound heterozygous mutation in the SLC39A7 gene on chromosome 6p21.
Identifier: DOID:0081141
Synonyms: Agammaglobulinemia 9, Autosomal Recessive; agammaglobulinemia, autosomal recessive, due to SLC39A7 defect; AGM9; SLC39A7-RELATED CONDITION
Parent terms: is a autosomal recessive disease; is a agammaglobulinemia
Evidence codes: IEA electronic annotation

Associated genes (2):
- slc39a7.L (solute carrier family 39 member 7 L homeolog): implicated via orthology, IEA based on SLC39A7 (Hsa)
- slc39a7.S (solute carrier family 39 member 7 S homeolog): implicated via orthology, IEA based on SLC39A7 (Hsa)
